# METRAZOLINE OXALATE

Organism: Homo sapiens
Source: Probes & Drugs

Targets (7):
- ALDH1A1 (aldehyde dehydrogenase 1 family member A1): biochemical pActivity 4.6
- GMNN (geminin DNA replication inhibitor): biochemical pActivity 4.55
- NFO: biochemical pActivity 5.3
- LMNA (lamin A/C): biochemical pActivity 4.68
- KDM4E (lysine demethylase 4E): biochemical pActivity 4.75
- PMP22 (peripheral myelin protein 22): biochemical pActivity 4.22
- NISCH (nischarin): cellular pActivity 7.75
